Msx2 (msh homeobox 2)
Mus musculus, TFLink, small-scale evidence

Targets (21):
- Mepe (matrix extracellular phosphoglycoprotein with ASARM motif (bone)): inferred by curator [TRRUST]; PMID 19617624, 29087512; inferred by curator [TRRUST]; PMID 19617624, 29087512
- Enpp1 (ectonucleotide pyrophosphatase/phosphodiesterase 1): inferred by curator [TRRUST]; PMID 29087512, 20803545
- Alpl (alkaline phosphatase, liver/bone/kidney): inferred by curator [TRRUST]; PMID 29087512, 15383550
- Bglap (bone gamma carboxyglutamate protein): inferred by curator [TRRUST]; PMID 29087512, 12145306
- Dkk1 (dickkopf WNT signaling pathway inhibitor 1): inferred by curator [TRRUST]; PMID 18487199, 29087512
- Pparg (peroxisome proliferator activated receptor gamma): inferred by curator [TRRUST]; PMID 29087512, 12925529
- Atoh1 (atonal bHLH transcription factor 1): inferred by curator [TRRUST]; PMID 29087512, 24715462
- Dlx5 (distal-less homeobox 5): inferred by curator [TRRUST]; PMID 29087512, 15383550
- Lss (lanosterol synthase): inferred by curator [TRRUST]; PMID 9556061, 29087512
- Bglap2 (bone gamma-carboxyglutamate protein 2): inferred by curator [TRRUST]; PMID 29087512, 15131132
- Ihh (Indian hedgehog): inferred by curator [TRRUST]; PMID 29087512, 18682398
- Dspp (dentin sialophosphoprotein): inferred by curator [TRRUST]; PMID 20843790, 29087512
- Myocd (myocardin): inferred by curator [TRRUST]; PMID 29087512, 17030628
- Ets1 (Ets proto-oncogene 1, transcription factor): inferred by curator [TRRUST]; PMID 23284303, 29087512
- Srf (serum response factor): inferred by curator [TRRUST]; PMID 29087512, 17030628
- Neurod6 (neurogenic differentiation 6): inferred by curator [TRRUST]; PMID 29087512, 24715462
- Sp7 (Sp7 transcription factor 7): inferred by curator [TRRUST]; PMID 29087512, 12925529
- Tagln (transgelin): inferred by curator [TRRUST]; PMID 29087512, 17030628
- -: inferred by curator [TRRUST]; PMID 19617624, 29087512
- Dlx2 (distal-less homeobox 2): inferred by curator [TRRUST]; PMID 29087512, 11763998
- Runx2 (runt related transcription factor 2): inferred by curator [TRRUST]; PMID 16115867, 29087512, 17060321
